FAM90A27P (Homo sapiens): relations recorded in curated interaction databases

FAM90A27P interacts with NCL (IntAct/BioGRID) [PMID 30021884].